Paget disease of bone
Xenopus tropicalis, Alliance of Genome Resources disease annotations

A bone formation disease that has material basis in hyperactive osteoclast which results in abnormal osteoblast bone formation located in skull, located in pelvis, located in vertebral column, located in set of limbs.

Identifier: DOID:5408
Synonyms: osseous Paget's disease; osteitis deformans; Paget's bone disease; Paget's disease of bone; Paget disease, bone; Paget disease of bone, familial
Parent terms: is a hyperostosis
Child terms with annotated genes: inclusion body myopathy with Paget disease of bone and frontotemporal dementia (12); Paget disease of bone 7 (1); Paget disease of bone 2 (1); Paget disease of bone 3 (1); Paget disease of bone 5 (1); Paget disease of bone 6 (1)
Evidence codes: IEA electronic annotation

Associated genes (6):
- tnfrsf11b (tumor necrosis factor receptor superfamily member 11b): implicated via orthology, IEA based on TNFRSF11B (Hsa)
- inpp5d (inositol polyphosphate-5-phosphatase D): implicated via orthology, IEA based on Inpp5d (Mmu)
- vcp (valosin containing protein): implicated via orthology, IEA based on VCP (Hsa)
- tnfrsf11a (tumor necrosis factor receptor superfamily member 11a): implicated via orthology, IEA based on TNFRSF11A (Hsa), Tnfrsf11a (Mmu)
- optn (optineurin): implicated via orthology, IEA based on OPTN (Hsa)
- sqstm1 (sequestosome 1): implicated via orthology, IEA based on SQSTM1 (Hsa), Sqstm1 (Mmu), sqstm1 (Dre)

Further genes annotated to more specific terms (13):
msi2, hnrnpa2b1, hnrnpd, msi1, pfn1, egf, hnrnpab, tnf, anxa11, hnrnpa1, psmc5, znf687, hnrnpa3
